# Ulna and fibula absence of with severe limb deficiency

Organism: Homo sapiens
Source: Enrichr library Rare Diseases AutoRIF Gene Lists
Set type: genes associated with a disease
Resource: https://amp.pharm.mssm.edu/geneshot/

Genes (12):
PKHD1 GREM2 EDAR MSX1 PAX9 KRT17 WNT7A TFAP2B EDA AXIN2 EDARADD WNT10A
